Organism: Homo sapiens
Source: TFLink, small- and large-scale evidence

Targets (2):
- CD4 (CD4 molecule)
- IRS2 (insulin receptor substrate 2)

Transcription factor: EIF2AK2 (eukaryotic translation initiation factor 2 alpha kinase 2)
